# SM1R.apa

Organism: Caenorhabditis elegans
Source: Alliance of Genome Resources curated wild-type expression

Diagonal tail muscle cell of pedigree SM1R.apa.

Genes expressed here (1):
- dig-1 (Mesocentin): (Nematoda Life Stage, in situ reporter) PMID:16887823

Identifier: WBbt:0007303
Parent terms: is a post-embryonic cell; is a diagonal muscle right
